Set: T-Lymphocytopenia
Species: Homo sapiens
Database: Enrichr library DisGeNET
Set type: genes associated with a disease
Resource: https://www.disgenet.org

Genes (18):
NHEJ1 IL2RA NBN STAT5B DOCK8 DCLRE1C RAG2 TRBV20OR9-2 CD247 RAG1 FOXN1 DNMT3B PTPRC ADA CCL21 CCL5 ACP5 IL7R
